catalytic step 2 spliceosome
Caenorhabditis elegans, Gene Ontology annotations

A spliceosomal complex that contains three snRNPs, including U5, bound to a splicing intermediate in which the first catalytic cleavage of the 5' splice site has occurred. The precise subunit composition differs significantly from that of the catalytic step 1, or activated, spliceosome, and includes many proteins in addition to those found in the associated snRNPs.

Identifier: GO:0071013
Parent terms: is a spliceosomal complex; is a catalytic complex
Child terms with annotated genes: U2-type catalytic step 2 spliceosome (4)
Aspect: cellular component
Evidence codes: IBA biological aspect of ancestor; IEA electronic annotation

Genes annotated directly (2):
- prp-17 (Pre-mRNA-processing factor 17): part of, IEA; IBA
- Y54G2A.12 (WD_REPEATS_REGION domain-containing protein): part of, IEA; IBA

Genes annotated directly: part of, IBA (49):
- Y34D9A.7 (PSP domain-containing protein;PSP proline-rich domain-containing protein)
- hrpa-1 (Heterogeneous nuclear ribonucleoprotein A1)
- prp-8 (Pre-mRNA-splicing factor 8 homolog)
- wdr-83 (WD repeat domain-containing protein 83)
- eif-4A3 (RNA helicase)
- prp-6 (Pre-mRNA-processing factor 6)
- ZK632.11 (uncharacterized protein)
- F40F8.11 (NADAR domain-containing protein)
- plrg-1 (Pleiotropic regulator 1)
- Y17G9B.4 (Peptidyl-prolyl cis-trans isomerase)
- lsm-3 (U6 snRNA-associated Sm-like protein LSm3)
- sqd-1 (RRM domain-containing protein)
- cyn-12 (Peptidyl-prolyl cis-trans isomerase)
- snr-1 (Small nuclear ribonucleoprotein Sm D3)
- cyn-16 (Spliceosome-associated protein CWC27 homolog)
- sftb-2 (PSP proline-rich domain-containing protein)
- isy-1 (Protein isy-1)
- T12A2.21 (uncharacterized protein)
- cyn-10 (Peptidyl-prolyl cis-trans isomerase 10)
- cyn-4 (Peptidyl-prolyl cis-trans isomerase 4)
- F33D11.10 (RNA helicase)
- bcas-2 (Pre-mRNA-splicing factor SPF27)
- snr-4 (putative small nuclear ribonucleoprotein Sm D2)
- snr-7 (putative small nuclear ribonucleoprotein G)
- snr-3 (Sm domain-containing protein;putative small nuclear ribonucleoprotein Sm D1)
- mog-4 (putative pre-mRNA-splicing factor ATP-dependent RNA helicase mog-4)
- phf-5 (PHD finger-like domain-containing protein 5A)
- rbmx-2 (RRM domain-containing protein)
- mog-5 (putative pre-mRNA-splicing factor ATP-dependent RNA helicase mog-5)
- frg-1 (Protein FRG1 homolog)
- repo-1 (Splicing factor 3A subunit 2)
- ess-2 (Splicing factor ESS-2)
- snrp-40.1 (U5 small nuclear ribonucleoprotein 40 kDa protein)
- pnn-1 (Pinin/SDK/MemA protein domain-containing protein)
- snr-5 (putative small nuclear ribonucleoprotein F)
- sftb-1 (Splicing factor 3B subunit 1 domain-containing protein)
- cwc-15 (Spliceosome-associated protein CWC15 homolog)
- snrp-40.2 (WD_REPEATS_REGION domain-containing protein)
- ddx-23 (putative ATP-dependent RNA helicase DDX23)
- emb-4 (AAA_12 domain-containing protein;DNA2/NAM7 helicase-like C-terminal domain-containing protein;Intron-binding protein aquarius)
- R05D3.8 (Putative RNA-binding protein R05D3.8)
- snr-2 (putative small nuclear ribonucleoprotein-associated protein B)
- let-858 (Pre-mRNA-splicing factor CWC22 homolog)
- cyn-13 (Peptidyl-prolyl cis-trans isomerase;Peptidyl-prolyl cis-trans isomerase E)
- lsm-7 (U6 snRNA-associated Sm-like protein LSm7)
- ddx-35 (putative ATP-dependent RNA helicase DHX35 homolog)
- cyn-1 (Peptidyl-prolyl cis-trans isomerase 1)
- syf-2 (Pre-mRNA-splicing factor syf-2)
- cyn-8 (Peptidyl-prolyl cis-trans isomerase 8)

Further genes annotated to more specific terms (4):
eftu-2, rbm-22, syf-1, syf-3
